GARP complex
Mus musculus, Gene Ontology annotations

A quatrefoil tethering complex required for retrograde traffic from the early endosome back to the late Golgi and biogenesis of cytoplasmic vesicles.

Identifier: GO:0000938
Synonyms: Golgi associated retrograde protein complex; VFT tethering complex; Vps fifty three tethering complex
Parent terms: is a vesicle tethering complex; part of Golgi apparatus; part of cytoplasmic vesicle
Aspect: cellular component
Evidence codes: IBA biological aspect of ancestor; IEA electronic annotation; ISO sequence orthology; ISS sequence or structural similarity

Genes annotated directly (5):
- Eipr1 (EARP complex and GARP complex interacting protein 1): colocalizes with, ISS; IEA; ISO
- Vps51 (VPS51 GARP complex subunit): part of, ISS; IBA; IEA; ISO; 1 more
- Vps52 (VPS52 GARP complex subunit): part of, IBA; IEA; ISO PMID:25799061
- Vps53 (VPS53 GARP complex subunit): part of, IEA; ISO; IBA; ISO PMID:25799061
- Vps54 (VPS54 GARP complex subunit): part of, IEA; ISO; ISS; IBA; 1 more
